# Fliedner-Zweier syndrome

Organism: Rattus norvegicus
Source: Alliance of Genome Resources disease annotations
Evidence codes: IEA electronic annotation

A syndromic intellectual disability characterized by variable manifestations including mild intellectual disability, seizures, behavioral abnormalities, and skeletal and structural anomalies that has material basis in heterozygous mutation in the SCAF4 gene on chromosome 21q22.

Associated genes (1):
- Scaf4 (SR-related CTD-associated factor 4): implicated via orthology, IEA based on SCAF4 (Hsa)

Identifier: DOID:0070653
Synonyms: FZS; SCAF4-related syndromic intellectual disability
Parent terms: is a autosomal dominant disease; is a syndromic intellectual disability
